Organism: Drosophila melanogaster
Source: Gene Ontology annotations
Aspect: cellular component
Evidence codes: IDA direct assay; IPI physical interaction

Genes annotated directly (4):
- CG1690 (uncharacterized protein): part of, IPI with fest PMID:37882771
- eIF4EHP: part of, IDA PMID:18327897
- fest (wurstfest): part of, IPI with Rbp4 PMID:26443637; IPI with Rbp4, CG1690 PMID:37882771
- Rbp4 (RNA-binding protein 4): part of, IPI with fest PMID:26443637; IPI with fest PMID:37882771

GO term: translation repressor complex
A protein complex which is capable of translation repressor activity.
Identifier: GO:1903502
Parent terms: is a protein-containing complex
